mitochondrial envelope
Candidozyma auris, Gene Ontology annotations

The double lipid bilayer enclosing the mitochondrion and separating its contents from the cell cytoplasm; includes the intermembrane space.

Identifier: GO:0005740
Parent terms: is a organelle envelope; part of mitochondrion
Child terms with annotated genes: mitochondrial intermembrane space (3); mitochondrial membrane (32)
Aspect: cellular component
Evidence codes: IEA electronic annotation

Genes annotated directly: located in, IEA (5):
- B9J08_000625
- CJI97_004046
- CJI97_000148
- B9J08_003977
- CJI97_000627

Further genes annotated to more specific terms (35):
B9J08_000222, B9J08_000328, B9J08_000536, B9J08_000567, B9J08_001240, B9J08_001264, B9J08_002633, B9J08_002755, B9J08_004122, B9J08_004274, B9J08_004369, B9J08_004519, B9J08_004706, B9J08_004912, B9J08_004927, B9J08_004989, B9J08_005505, CJI97_000059, CJI97_000111, CJI97_000145, CJI97_000434, CJI97_000538, CJI97_000976, CJI97_001057, CJI97_001342,
CJI97_001419, CJI97_001428, CJI97_002046, CJI97_002112, CJI97_003328, CJI97_004336, CJI97_004717, CJI97_005011, CJI97_005222, HSP60
